# failure of atrioventricular cushion closure

Organism: Mus musculus (genes given as human orthologs)
Source: Harmonizome dataset MPO Gene-Phenotype Associations
Set type: phenotype
Association: gene-phenotype associations from phenotyping studies of knockout mice
Measurement: association by various assays depending on phenotype

failure of the mounds of embryonic connective tissue that bulge into the fetal atrioventricular canal to fuse to form the valves between the right and left atrioventricular orifices (Mammalian Phenotype Ontology, MP_0000299)

Genes (7):
- TGFB2 (transforming growth factor beta 2)
- PITX2 (paired like homeodomain 2)
- NRG1 (neuregulin 1)
- TLL1 (tolloid like 1)
- CCN1 (cellular communication network factor 1)
- PKD1 (polycystin 1, transient receptor potential channel interacting)
- RXRA (retinoid X receptor alpha)

Link: http://www.informatics.jax.org/searches/Phat.cgi?id=MP:0000299
